Gene set: Atrophy Of Tongue
Species: Homo sapiens
Database: Harmonizome dataset DisGeNET Gene-Disease Associations
Link: https://www.disgenet.org/browser/0/1/0/C0241423
Set type: disease
Association: gene-disease associations curated from genetic association studies
Measurement: genetic association by data aggregation from genome-wide association and other genetic association studies

Genes (10):
- GSN (gelsolin)
- FRG1 (FSHD region gene 1)
- SLC52A3 (solute carrier family 52 member 3)
- PANK2 (pantothenate kinase 2)
- EXOSC3 (exosome component 3)
- KY (kyphoscoliosis peptidase)
- NOP56 (NOP56 ribonucleoprotein)
- COL7A1 (collagen type VII alpha 1 chain)
- SH3TC2 (SH3 domain and tetratricopeptide repeats 2)
- SOD1 (superoxide dismutase 1)
